Experiment (factor, PMID, method, cell type, species): SOX2 18555785 CHIPSEQ MESC MOUSE
Species: Mus musculus (genes given as human orthologs)
Database: ChEA3, literature ChIP-seq library
Content: genes bound by the factor in one published ChIP-seq study

Putative targets (405):
MRPS23, PHC1, SPP1, TEK, CD109, TUBB2B, PIGZ, TRIM44, SLCO5A1, BRCA1, EFNA4, TCEA1, SLC39A8, SALL4, ERRFI1, KIFC3, POLB, NRARP, LAMA1, ASXL1, LDHB, MYBPH, CLDN4, GRAP2, AP2M1,
PER2, MYCL, SLC29A2, GMNN, AMACR, MACROH2A2, GADD45B, LLGL1, CAPRIN1, ZFP36L1, RBM41, PAFAH2, HDAC9, RASSF1, JARID2, LRRTM3, RPL21, PORCN, MBD3, NUDT1, COBL, RPS26, TTF1, RNASE11, RFX2,
PRKCQ, SEC24D, SKOR1, H4C11, POLR2J, MYBL1, GLOD5, FAH, SCGB3A1, AK3, AURKB, ECT2, COX8BP, ADRM1, DNAJB4, SUPT6H, PIPOX, MAD2L1, ENC1, TOP3B, SPRED1, CALM3, GADD45G, GDF5, CRIPTO,
SLC5A11, ATP5PB, MTF2, CXXC1, DALRD3, ZBTB44, UBA3, EYA1, CCN2, TRH, H2BC3, NBR1, COL4A2, SH2D4B, XRCC5, STAG1, GJC1, TTLL5, HMMR, PLA2G1B, DARS2, TRIM8, MDC1, CDR2, SHE,
ATG12, HRH2, CLK1, KCNN2, TOP3A, TPD52, HOXB13, CCN1, PIK3R3, SPHK2, FUNDC1, RPS19, HBP1, CASQ2, NOTCH1, AGPAT5, RLIM, PDLIM1, MYCN, PLSCR1, ZFP90, DHX8, SLCO4C1, STMN1, MYO1E,
H1-2, STK38, CLDN5, SCUBE3, TCF7, USP5, GJA1, ZNF496, FZD2, H1-1, MOAP1, HOXB1, KLF2, RBBP7, SLC25A1, EPB41L4A, ADAM15, SNX11, KLHL34, RAVER1, SLC38A4, ADGRA2, WDR77, HS3ST3B1, ZFP64,
DHX40, SLC1A5, DYNLL1, HMGB1, MOBP, VPS28, SESN3, ETV6, KLF16, CITED2, CNOT9, PIN4, BTN2A2, BSDC1, NDUFA7, RFC3, SACS, EBF3, PHTF2, SINHCAF, H1-5, TMEM154, PLCXD1, THOC1, ABCG1,
SNX10, SAXO6, DBF4, ZCCHC14, DMTN, CCKAR, NDUFB4, THBS2, GSTA4, OVCA2, MYT1, BANP, GADD45A, MREG, JUNB, LEO1, CCDC60, RRM2, SHROOM3, SFPQ, SALL1, CENPL, NEURL2, DPYS, CCNC,
FBXL12, CSTF3, PSMD8, LY6E, APTX, CRIP2, POLDIP3, RPS9, FOS, PKIA, CELF3, TRIM28, ZBTB45, GLS, TSSK3, KLHL5, CNOT10, BFSP1, YLPM1, KLHL24, S1PR2, SF3A2, FKTN, ETFRF1, CTSA,
DNAI7, ZFPL1, GRPEL2, JAM2, BASP1, MYO10, SMUG1, RPS21, EFNB3, TFPI, NID2, HELB, WRAP53, ZW10, PDLIM5, SRSF6, STEAP2, EFS, SMCR8, SOCS3, ZSCAN2, ACOT1, CTNNB1, B4GALT6, AQP11,
VEGFC, CCN4, VGF, RFX4, CEP120, KAT7, PPP1R16B, ENSA, ID2, AGFG2, RNF182, DPPA3, BMF, SNAPC3, CHD7, UCK2, CSNK1G2, MSH6, LEFTY1, RHOF, STK35, PRMT8, BBS2, PPP1R7, AP3S1,
LEFTY2, IL6ST, GRIK3, BDH2, DUSP1, SSR2, ZBTB40, MDK, ANO6, SSRP1, RSBN1, PTPRZ1, LGI2, ABL1, GNG8, DIDO1, KLF7, NDUFS6, IFITM2, MRPL36, MUC1, CDCA5, GAD2, DUS1L, FDFT1,
SASH1, MOGAT1, MRM2, PTMA, MTMR12, MIB2, AKAP1, DPAGT1, LRRC2, HEATR3, DYNC1I2, REEP3, IL17RD, MME, ETV1, SULF2, UBL5, SUMO2, ALG8, TMED4, DEFB1, INSL3, TMEM135, TTC23, POU5F1,
ATG10, ANAPC5, LGR4, SFXN1, CLIP3, CD300LG, ARL6IP5, DPYSL4, HSPB6, CD38, SLC16A6, NECTIN3, HNRNPAB, ARIH1, NANOG, SLC15A1, SETX, MCM7, H2AX, REEP5, P2RX3, MYO1B, MPP2, MIDN, SNCG,
AP4M1, SRSF7, EBI3, RPL18, KCNH8, OAZ1, GSK3A, POLR1F, HNRNPU, RIF1, PLEKHA1, RAX, FUBP1, MKRN1, HS6ST2, PDGFA, WIPI2, TOR1A, FBXL19, SLC39A14, GRHL2, DLL4, H3C1, UPP1, UBB,
NEUROG1, ARHGAP12, GZF1, UHRF2, LPP, SRGAP3, CIT, LGR6, TIA1, SLC39A10, AQP3, ECD, FBXW10, ADIPOR2, ACP6, GPX4, FRAT2, UBE2N, IL25, RERG, SHF, PFKFB3, DMRTA2, TTL, TIMP4,
SLC25A36, NEDD4, SP3, INSM1, POLR3E
